# Mnt (max binding protein)

Organism: Mus musculus
Source: TFLink, small- and large-scale evidence

Targets (2):
Ccnd2, Cdk4
